# calcitonin gene-related peptide receptor signaling pathway

Organism: Mus musculus
Source: Gene Ontology annotations
Aspect: biological process
Evidence codes: IEA electronic annotation; IMP mutant phenotype; ISO sequence orthology

The series of molecular signals initiated by an extracellular calcitonin gene-related peptide (CGRP) combining with a calcitonin gene-related peptide receptor on the surface of the target cell. Calcitonin gene-related peptide receptors may form dimers, trimers or tetramers.

Genes annotated directly (6):
- Calca (calcitonin/calcitonin-related polypeptide, alpha): involved in, ISO
- Calcb (calcitonin-related polypeptide, beta): acts upstream of or within, ISO | involved in, ISO
- Calcr (calcitonin receptor): involved in, ISO
- Calcrl (calcitonin receptor-like): involved in, IEA; ISO
- Ramp1 (receptor (calcitonin) activity modifying protein 1): acts upstream of or within, ISO | involved in, ISO
- Scn11a (sodium channel, voltage-gated, type XI, alpha): involved in, IMP PMID:31534133; IMP PMID:32817686

Identifier: GO:1990408
Synonyms: calcitonin-gene-related peptide receptor signaling pathway; calcitonin-gene-related polypeptide receptor signaling pathway; CGRP receptor signaling pathway
Parent terms: is a calcitonin family receptor signaling pathway
